regulation of glycolytic process (GO:0006110)
Mus musculus, miEAA, GO Annotations indirect mature

microRNAs (41):
- mmu-miR-181a-5p
- mmu-miR-20a-5p
- mmu-miR-322-5p
- mmu-miR-16-5p
- mmu-miR-24-3p
- mmu-miR-210-3p
- mmu-miR-223-3p
- mmu-miR-199a-5p
- mmu-miR-26a-5p
- mmu-miR-20b-5p
- mmu-miR-495-3p
- mmu-miR-344d-3p
- mmu-miR-466a-3p
- mmu-miR-132-3p
- mmu-miR-466e-3p
- mmu-miR-34b-5p
- mmu-miR-297b-3p
- mmu-miR-1192
- mmu-miR-342-3p
- mmu-miR-195a-5p
- mmu-miR-590-3p
- mmu-miR-344e-3p
- mmu-let-7b-5p
- mmu-miR-101a-3p
- mmu-miR-31-5p
- mmu-miR-15b-5p
- mmu-miR-466d-3p
- mmu-miR-467g
- mmu-miR-410-3p
- mmu-miR-144-3p
- mmu-miR-5101
- mmu-miR-377-3p
- mmu-miR-129-5p
- mmu-miR-362-5p
- mmu-miR-101b-3p
- mmu-miR-17-3p
- mmu-miR-466l-3p
- mmu-miR-107-3p
- mmu-miR-17-5p
- mmu-miR-106a-5p
- mmu-miR-340-5p
